# AT1G64620 binding targets (part 2 of 3)

Organism: Arabidopsis thaliana
Source: Plant Cistrome DAP-seq (O'Malley et al. 2016)
Assay: DAP-seq on PCR-amplified, unmethylated leaf genomic DNA
Peaks: 21214
Target rule: peak summit from 1,000 bp upstream to 200 bp downstream of the gene start

Genes with a peak near their start, continued:
AT3G07820, AT3G07870, AT3G07930, AT3G08030, AT3G08570, AT3G08600, AT3G08610, AT3G08620, AT3G08660, AT3G08762, AT3G08943, AT3G08947, AT3G09010, AT3G09120, AT3G09130, AT3G09160, AT3G09340, AT3G09360, AT3G09380, AT3G09440, AT3G09505, AT3G09540, AT3G09550, AT3G09570, AT3G09735,
AT3G09800, AT3G09925, AT3G09930, AT3G09980, AT3G10015, AT3G10120, AT3G10130, AT3G10330, AT3G10526, AT3G10580, AT3G10585, AT3G10760, AT3G10770, AT3G10780, AT3G10790, AT3G10880, AT3G10915, AT3G10930, AT3G11210, AT3G11230, AT3G11370, AT3G11385, AT3G11402, AT3G11405, AT3G11420,
AT3G11490, AT3G11590, AT3G11600, AT3G11690, AT3G11740, AT3G11760, AT3G11773, AT3G11830, AT3G11860, AT3G11880, AT3G12030, AT3G12040, AT3G12100, AT3G12150, AT3G12180, AT3G12190, AT3G12345, AT3G12350, AT3G12470, AT3G12730, AT3G12760, AT3G12835, AT3G12840, AT3G12910, AT3G12915,
AT3G12950, AT3G13000, AT3G13040, AT3G13061, AT3G13062, AT3G13180, AT3G13190, AT3G13277, AT3G13310, AT3G13430, AT3G13433, AT3G13480, AT3G13510, AT3G13560, AT3G13594, AT3G13630, AT3G13650, AT3G13660, AT3G13662, AT3G13690, AT3G13700, AT3G13760, AT3G13770, AT3G13800, AT3G13820,
AT3G13880, AT3G13898, AT3G13900, AT3G13910, AT3G13930, AT3G13980, AT3G13990, AT3G14170, AT3G14172, AT3G14185, AT3G14190, AT3G14205, AT3G14260, AT3G14410, AT3G14475, AT3G14480, AT3G14560, AT3G14595, AT3G14730, AT3G14780, AT3G14840, AT3G14860, AT3G15180, AT3G15240, AT3G15260,
AT3G15300, AT3G15350, AT3G15359, AT3G15380, AT3G15395, AT3G15420, AT3G15430, AT3G15440, AT3G15450, AT3G15480, AT3G15490, AT3G15530, AT3G15548, AT3G15550, AT3G15578, AT3G15690, AT3G15720, AT3G15740, AT3G15750, AT3G15800, AT3G15870, AT3G15890, AT3G15940, AT3G15970, AT3G15980,
AT3G16010, AT3G16020, AT3G16060, AT3G16070, AT3G16160, AT3G16180, AT3G16220, AT3G16230, AT3G16280, AT3G16330, AT3G16350, AT3G16530, AT3G16552, AT3G16555, AT3G16560, AT3G16565, AT3G16660, AT3G16712, AT3G16800, AT3G16820, AT3G16880, AT3G16940, AT3G16970, AT3G17080, AT3G17120,
AT3G17155, AT3G17190, AT3G17250, AT3G17261, AT3G17265, AT3G17270, AT3G17350, AT3G17370, AT3G17380, AT3G17400, AT3G17490, AT3G17500, AT3G17550, AT3G17560, AT3G17570, AT3G17580, AT3G17680, AT3G17740, AT3G17750, AT3G17800, AT3G17920, AT3G17940, AT3G17950, AT3G18020, AT3G18050,
AT3G18420, AT3G18470, AT3G18500, AT3G18580, AT3G18640, AT3G18700, AT3G18773, AT3G18900, AT3G18930, AT3G18940, AT3G18950, AT3G19010, AT3G19030, AT3G19035, AT3G19055, AT3G19070, AT3G19085, AT3G19100, AT3G19230, AT3G19240, AT3G19360, AT3G19440, AT3G19460, AT3G19500, AT3G19550,
AT3G19680, AT3G19790, AT3G19800, AT3G20015, AT3G20155, AT3G20200, AT3G20260, AT3G20270, AT3G20380, AT3G20450, AT3G20490, AT3G20557, AT3G20730, AT3G20760, AT3G20898, AT3G20920, AT3G20930, AT3G20966, AT3G21080, AT3G21140, AT3G21215, AT3G21330, AT3G21338, AT3G21360, AT3G21371,
AT3G21390, AT3G21410, AT3G21450, AT3G21540, AT3G21600, AT3G21610, AT3G21650, AT3G21710, AT3G21770, AT3G21910, AT3G22022, AT3G22070, AT3G22072, AT3G22080, AT3G22090, AT3G22100, AT3G22104, AT3G22142, AT3G22220, AT3G22260, AT3G22270, AT3G22275, AT3G22436, AT3G22440, AT3G22470,
AT3G22520, AT3G22530, AT3G22580, AT3G22600, AT3G22620, AT3G22710, AT3G22720, AT3G22723, AT3G22800, AT3G22810, AT3G22850, AT3G22968, AT3G22970, AT3G23170, AT3G23172, AT3G23190, AT3G23200, AT3G23255, AT3G23300, AT3G23330, AT3G23360, AT3G23390, AT3G23420, AT3G23605, AT3G23680,
AT3G23685, AT3G23690, AT3G23740, AT3G23760, AT3G23770, AT3G23910, AT3G23930, AT3G23955, AT3G23960, AT3G24040, AT3G24110, AT3G24120, AT3G24180, AT3G24210, AT3G24230, AT3G24250, AT3G24420, AT3G24513, AT3G24518, AT3G24535, AT3G24542, AT3G24610, AT3G24700, AT3G25030, AT3G25090,
AT3G25120, AT3G25130, AT3G25190, AT3G25200, AT3G25210, AT3G25233, AT3G25240, AT3G25260, AT3G25460, AT3G25470, AT3G25580, AT3G25590, AT3G25597, AT3G25610, AT3G25660, AT3G25670, AT3G25700, AT3G25727, AT3G25750, AT3G25790, AT3G25795, AT3G25810, AT3G26020, AT3G26080, AT3G26380,
AT3G26430, AT3G26450, AT3G26460, AT3G26470, AT3G26511, AT3G26560, AT3G26561, AT3G26670, AT3G26747, AT3G26750, AT3G26760, AT3G26820, AT3G26860, AT3G26934, AT3G26935, AT3G26950, AT3G27025, AT3G27027, AT3G27040, AT3G27050, AT3G27150, AT3G27230, AT3G27290, AT3G27320, AT3G27329,
AT3G27330, AT3G27340, AT3G27390, AT3G27400, AT3G27416, AT3G27420, AT3G27570, AT3G27590, AT3G27700, AT3G27809, AT3G27835, AT3G27884, AT3G28155, AT3G28190, AT3G28216, AT3G28220, AT3G28243, AT3G28250, AT3G28310, AT3G28330, AT3G28530, AT3G28540, AT3G28550, AT3G28580, AT3G28600,
AT3G28610, AT3G28620, AT3G28630, AT3G28680, AT3G28690, AT3G28700, AT3G28710, AT3G28820, AT3G28925, AT3G28958, AT3G29034, AT3G29050, AT3G29075, AT3G29140, AT3G29255, AT3G29310, AT3G29633, AT3G29797, AT3G29800, AT3G29830, AT3G30230, AT3G30247, AT3G30280, AT3G30345, AT3G30391,
AT3G30705, AT3G30841, AT3G32036, AT3G32160, AT3G32940, AT3G32980, AT3G33528, AT3G33530, AT3G41761, AT3G42130, AT3G42155, AT3G42160, AT3G42565, AT3G42725, AT3G42770, AT3G42830, AT3G42850, AT3G42860, AT3G42940, AT3G43150, AT3G43220, AT3G43250, AT3G43402, AT3G43430, AT3G43431,
AT3G43490, AT3G43610, AT3G43670, AT3G43750, AT3G43833, AT3G43890, AT3G43900, AT3G43960, AT3G44070, AT3G44080, AT3G44090, AT3G44150, AT3G44171, AT3G44220, AT3G44280, AT3G44428, AT3G44430, AT3G44440, AT3G44800, AT3G44820, AT3G44830, AT3G44940, AT3G44955, AT3G44960, AT3G44970,
AT3G45090, AT3G45160, AT3G45230, AT3G45243, AT3G45248, AT3G45252, AT3G45275, AT3G45285, AT3G45390, AT3G45400, AT3G45420, AT3G45430, AT3G45460, AT3G45525, AT3G45555, AT3G45630, AT3G45690, AT3G45700, AT3G45750, AT3G45810, AT3G45990, AT3G46110, AT3G46190, AT3G46240, AT3G46300,
AT3G46420, AT3G46570, AT3G46690, AT3G46700, AT3G46720, AT3G46800, AT3G46875, AT3G46880, AT3G46901, AT3G46990, AT3G47120, AT3G47130, AT3G47150, AT3G47200, AT3G47210, AT3G47380, AT3G47400, AT3G47560, AT3G47570, AT3G47800, AT3G47910, AT3G48060, AT3G48131, AT3G48180, AT3G48208,
AT3G48230, AT3G48390, AT3G48420, AT3G48440, AT3G48480, AT3G48540, AT3G48550, AT3G48840, AT3G48880, AT3G48970, AT3G48980, AT3G49055, AT3G49060, AT3G49115, AT3G49142, AT3G49150, AT3G49210, AT3G49307, AT3G49450, AT3G49540, AT3G49610, AT3G49650, AT3G49710, AT3G49800, AT3G49810,
AT3G49820, AT3G49930, AT3G49950, AT3G50020, AT3G50030, AT3G50040, AT3G50050, AT3G50120, AT3G50180, AT3G50200, AT3G50230, AT3G50350, AT3G50380, AT3G50390, AT3G50400, AT3G50420, AT3G50430, AT3G50505, AT3G50620, AT3G50650, AT3G50651, AT3G50665, AT3G50695, AT3G50780, AT3G50800,
AT3G50808, AT3G50810, AT3G50825, AT3G50835, AT3G50840, AT3G50910, AT3G51070, AT3G51075, AT3G51210, AT3G51230, AT3G51290, AT3G51320, AT3G51325, AT3G51340, AT3G51360, AT3G51400, AT3G51620, AT3G51632, AT3G51710, AT3G51720, AT3G51750, AT3G51870, AT3G51930, AT3G51950, AT3G52230,
AT3G52260, AT3G52360, AT3G52480, AT3G52520, AT3G52530, AT3G52535, AT3G52561, AT3G52580, AT3G52610, AT3G52630, AT3G52748, AT3G52870, AT3G52900, AT3G52905, AT3G52920, AT3G52990, AT3G53010, AT3G53065, AT3G53070, AT3G53170, AT3G53190, AT3G53235, AT3G53390, AT3G53560, AT3G53850,
AT3G53950, AT3G53960, AT3G54070, AT3G54080, AT3G54120, AT3G54150, AT3G54160, AT3G54210, AT3G54270, AT3G54310, AT3G54390, AT3G54400, AT3G54410, AT3G54470, AT3G54500, AT3G54550, AT3G54570, AT3G54580, AT3G54625, AT3G54680, AT3G54760, AT3G54780, AT3G54802, AT3G54830, AT3G55080,
AT3G55430, AT3G55650, AT3G55677, AT3G55720, AT3G55930, AT3G55940, AT3G55960, AT3G56230, AT3G56370, AT3G56390, AT3G56408, AT3G56430, AT3G56480, AT3G56520, AT3G56540, AT3G56580, AT3G56610, AT3G56760, AT3G56810, AT3G57072, AT3G57120, AT3G57157, AT3G57160, AT3G57200, AT3G57370,
AT3G57380, AT3G57400, AT3G57450, AT3G57460, AT3G57470, AT3G57590, AT3G57600, AT3G57630, AT3G57710, AT3G57720, AT3G57830, AT3G57930, AT3G57940, AT3G57950, AT3G57970, AT3G57990, AT3G58030, AT3G58193, AT3G58210, AT3G58220, AT3G58230, AT3G58290, AT3G58310, AT3G58320, AT3G58370,
AT3G58380, AT3G58390, AT3G58420, AT3G58590, AT3G58630, AT3G58690, AT3G58720, AT3G58730, AT3G58760, AT3G58770, AT3G58795, AT3G58800, AT3G58880, AT3G58890, AT3G59020, AT3G59040, AT3G59070, AT3G59080, AT3G59150, AT3G59190, AT3G59200, AT3G59210, AT3G59230, AT3G59290, AT3G59320,
AT3G59340, AT3G59350, AT3G59440, AT3G59450, AT3G59460, AT3G59540, AT3G59570, AT3G59580, AT3G59590, AT3G59610, AT3G59620, AT3G59680, AT3G59730, AT3G59740, AT3G59750, AT3G59765, AT3G59950, AT3G60040, AT3G60075, AT3G60080, AT3G60310, AT3G60320, AT3G60328, AT3G60450, AT3G60510,
AT3G60520, AT3G60560, AT3G60590, AT3G60650, AT3G60670, AT3G60680, AT3G60690, AT3G60710, AT3G60800, AT3G60810, AT3G60850, AT3G60980, AT3G61170, AT3G61310, AT3G61389, AT3G61390, AT3G61610, AT3G61660, AT3G61670, AT3G61700, AT3G61723, AT3G61763, AT3G61770, AT3G61790, AT3G61820,
AT3G61825, AT3G61898, AT3G61900, AT3G61920, AT3G61950, AT3G61960, AT3G62010, AT3G62040, AT3G62050, AT3G62070, AT3G62080, AT3G62270, AT3G62310, AT3G62336, AT3G62380, AT3G62422, AT3G62460, AT3G62530, AT3G62790, AT3G62820, AT3G62870, AT3G62900, AT3G62960, AT3G62970, AT3G63003,
AT3G63006, AT3G63020, AT3G63050, AT3G63070, AT3G63090, AT3G63240, AT3G63340, AT3G63450, AT3G66652, AT4G00130, AT4G00165, AT4G00250, AT4G00270, AT4G00305, AT4G00560, AT4G00872, AT4G00880, AT4G00890, AT4G00893, AT4G00895, AT4G00910, AT4G00940, AT4G00955, AT4G00960, AT4G00980,
AT4G00985, AT4G01020, AT4G01090, AT4G01130, AT4G01400, AT4G01410, AT4G01455, AT4G01460, AT4G01580, AT4G01593, AT4G01600, AT4G01650, AT4G01671, AT4G01735, AT4G01740, AT4G01895, AT4G01960, AT4G01985, AT4G02100, AT4G02160, AT4G02180, AT4G02200, AT4G02325, AT4G02410, AT4G02480,
AT4G02540, AT4G02610, AT4G02620, AT4G02630, AT4G02660, AT4G02690, AT4G02800, AT4G02900, AT4G02940, AT4G03010, AT4G03020, AT4G03140, AT4G03170, AT4G03260, AT4G03420, AT4G03566, AT4G03635, AT4G03827, AT4G04180, AT4G04200, AT4G04315, AT4G04320, AT4G04460, AT4G04601, AT4G04614,
AT4G04630, AT4G04650, AT4G04670, AT4G04730, AT4G04750, AT4G04953, AT4G04960, AT4G04972, AT4G04980, AT4G05018, AT4G05060, AT4G05170, AT4G05260, AT4G05430, AT4G05497, AT4G05540, AT4G05620, AT4G06536, AT4G06599, AT4G07524, AT4G07786, AT4G07825, AT4G07950, AT4G08025, AT4G08035,
AT4G08039, AT4G08160, AT4G08170, AT4G08176, AT4G08460, AT4G08570, AT4G08690, AT4G08730, AT4G08740, AT4G08910, AT4G08990, AT4G09070, AT4G09090, AT4G09100, AT4G09130, AT4G09150, AT4G09160, AT4G09170, AT4G09340, AT4G09360, AT4G09432, AT4G09462, AT4G09500, AT4G09640, AT4G09660,
AT4G09880, AT4G09950, AT4G09965, AT4G09970, AT4G10030, AT4G10130, AT4G10140, AT4G10190, AT4G10260, AT4G10265, AT4G10270, AT4G10360, AT4G10390, AT4G10480, AT4G10490, AT4G10507, AT4G10520, AT4G10613, AT4G10630, AT4G10650, AT4G10680, AT4G10730, AT4G10740, AT4G10750, AT4G10890,
AT4G10940, AT4G11120, AT4G11170, AT4G11211, AT4G11270, AT4G11320, AT4G11450, AT4G11550, AT4G11560, AT4G11570, AT4G11670, AT4G11680, AT4G11690, AT4G11750, AT4G11790, AT4G11810, AT4G11860, AT4G11910, AT4G11950, AT4G12060, AT4G12100, AT4G12140, AT4G12240, AT4G12334, AT4G12405,
AT4G12450, AT4G12580, AT4G12690, AT4G12790, AT4G12820, AT4G12825, AT4G12830, AT4G12840, AT4G12850, AT4G12870, AT4G12890, AT4G12950, AT4G13030, AT4G13261, AT4G13266, AT4G13330, AT4G13360, AT4G13370, AT4G13450, AT4G13505, AT4G13530, AT4G13580, AT4G13590, AT4G13620, AT4G13650,
AT4G13690, AT4G13710, AT4G13780, AT4G13918, AT4G13990, AT4G14020, AT4G14060, AT4G14090, AT4G14096, AT4G14120, AT4G14160, AT4G14190, AT4G14226, AT4G14250, AT4G14290, AT4G14300, AT4G14301, AT4G14342, AT4G14370, AT4G14380, AT4G14403, AT4G14420, AT4G14490, AT4G14500, AT4G14548,
AT4G14746, AT4G14820, AT4G14930, AT4G14990, AT4G15000, AT4G15053, AT4G15061, AT4G15160, AT4G15242, AT4G15420, AT4G15430, AT4G15620, AT4G15660, AT4G15670, AT4G15690, AT4G15720, AT4G15790, AT4G15830, AT4G15840, AT4G15960, AT4G16000, AT4G16024, AT4G16050, AT4G16060, AT4G16080,
AT4G16090, AT4G16140, AT4G16141, AT4G16200, AT4G16270, AT4G16442, AT4G16447, AT4G16451, AT4G16465, AT4G16560, AT4G16610, AT4G16680, AT4G16695, AT4G16720, AT4G16745, AT4G16748, AT4G16765, AT4G16770, AT4G16790, AT4G16807, AT4G16930, AT4G17150, AT4G17215, AT4G17240, AT4G17245,
AT4G17280, AT4G17350, AT4G17360, AT4G17370, AT4G17486, AT4G17505, AT4G17565, AT4G17585, AT4G17650, AT4G17660, AT4G17670, AT4G17720, AT4G17760, AT4G17765, AT4G17810, AT4G17900, AT4G17960, AT4G17998, AT4G18000, AT4G18030, AT4G18150, AT4G18220, AT4G18280, AT4G18340, AT4G18372,
AT4G18375, AT4G18422, AT4G18425, AT4G18440, AT4G18450, AT4G18465, AT4G18500, AT4G18520, AT4G18630, AT4G18690, AT4G18815, AT4G18840, AT4G18850, AT4G18905, AT4G18930, AT4G18950, AT4G18970, AT4G18975, AT4G19050, AT4G19060, AT4G19150, AT4G19160, AT4G19180, AT4G19200, AT4G19220,
AT4G19390, AT4G19400, AT4G19410, AT4G19450, AT4G19460, AT4G19570, AT4G19670, AT4G19740, AT4G19760, AT4G19830, AT4G19925, AT4G19950, AT4G19970, AT4G20000, AT4G20040, AT4G20095, AT4G20115, AT4G20150, AT4G20160, AT4G20300, AT4G20320, AT4G20325, AT4G20430, AT4G20450, AT4G20760,
AT4G20800, AT4G20930, AT4G20970, AT4G21065, AT4G21240, AT4G21260, AT4G21310, AT4G21366, AT4G21520, AT4G21700, AT4G21910, AT4G21920, AT4G21930, AT4G21950, AT4G21970, AT4G22000, AT4G22060, AT4G22160, AT4G22165, AT4G22170, AT4G22212, AT4G22214, AT4G22250, AT4G22440, AT4G22505,
AT4G22770, AT4G22840, AT4G22860, AT4G22900, AT4G22960, AT4G22980, AT4G23040, AT4G23050, AT4G23110, AT4G23370, AT4G23380, AT4G23390, AT4G23432, AT4G23440, AT4G23520, AT4G23530, AT4G23670, AT4G23720, AT4G23730, AT4G23770, AT4G23860, AT4G23870, AT4G24015, AT4G24026, AT4G24050,
AT4G24060, AT4G24090, AT4G24110, AT4G24140, AT4G24204, AT4G24265, AT4G24300, AT4G24310, AT4G24420, AT4G24430, AT4G24440, AT4G24565, AT4G24710, AT4G24805, AT4G24840, AT4G24970, AT4G25160, AT4G25170, AT4G25330, AT4G25433, AT4G25580, AT4G25790, AT4G25980, AT4G26040, AT4G26120,
AT4G26130, AT4G26280, AT4G26390, AT4G26410, AT4G26470, AT4G26483, AT4G26488, AT4G26490, AT4G26540, AT4G26580, AT4G26582, AT4G26630, AT4G26675, AT4G26701, AT4G26710, AT4G26790, AT4G26810, AT4G26910, AT4G26950, AT4G27220, AT4G27350, AT4G27435, AT4G27450, AT4G27560, AT4G27585,
AT4G27590, AT4G27595, AT4G27740, AT4G27745, AT4G27810, AT4G27870, AT4G27885, AT4G27890, AT4G27980, AT4G28100, AT4G28140, AT4G28150, AT4G28260, AT4G28290, AT4G28300, AT4G28330, AT4G28380, AT4G28770, AT4G28775, AT4G28780, AT4G28800, AT4G28811, AT4G28815, AT4G28840, AT4G28940,
AT4G29033, AT4G29035, AT4G29100, AT4G29103, AT4G29110, AT4G29200, AT4G29270, AT4G29450, AT4G29560, AT4G29570, AT4G29590, AT4G29600, AT4G29620, AT4G29640, AT4G29650, AT4G29654, AT4G29680, AT4G29735, AT4G29790, AT4G29920, AT4G29950, AT4G29960, AT4G29970, AT4G30020, AT4G30040,
AT4G30090, AT4G30130, AT4G30250, AT4G30260, AT4G30330, AT4G30350, AT4G30500, AT4G30620, AT4G30630, AT4G30670, AT4G30770, AT4G30830, AT4G30940, AT4G31000, AT4G31010, AT4G31030, AT4G31100, AT4G31110, AT4G31140, AT4G31240, AT4G31248, AT4G31250, AT4G31265, AT4G31270, AT4G31280,
AT4G31290, AT4G31330, AT4G31350, AT4G31360, AT4G31408, AT4G31410, AT4G31450, AT4G31460, AT4G31620, AT4G31640, AT4G31660, AT4G31740, AT4G31830, AT4G31895, AT4G32000, AT4G32020, AT4G32105, AT4G32140, AT4G32190, AT4G32270, AT4G32295, AT4G32330, AT4G32350, AT4G32370, AT4G32470,
AT4G32475, AT4G32480, AT4G32600, AT4G32620, AT4G32700, AT4G32780, AT4G32785, AT4G32820, AT4G32950, AT4G32990, AT4G33110, AT4G33130, AT4G33140, AT4G33160, AT4G33170, AT4G33230, AT4G33280, AT4G33290, AT4G33400, AT4G33440, AT4G33700, AT4G33740, AT4G33820, AT4G33830, AT4G33840,
AT4G33860, AT4G33890, AT4G33900, AT4G33905, AT4G33960, AT4G33980, AT4G33985, AT4G34180, AT4G34220, AT4G34270, AT4G34272, AT4G34280, AT4G34540, AT4G34555, AT4G34588, AT4G34600, AT4G34630, AT4G34790, AT4G34840, AT4G34881, AT4G34950, AT4G34960, AT4G34975, AT4G35070, AT4G35080,
AT4G35200, AT4G35210, AT4G35270, AT4G35360, AT4G35370, AT4G35380, AT4G35540, AT4G35660, AT4G35720, AT4G35733, AT4G35750, AT4G35837, AT4G35850, AT4G35985, AT4G35987, AT4G36032, AT4G36080, AT4G36140, AT4G36268, AT4G36270, AT4G36390, AT4G36430, AT4G36470, AT4G36520, AT4G36550,
AT4G36590, AT4G36600, AT4G36635, AT4G36660, AT4G36750, AT4G36840, AT4G36860, AT4G36970, AT4G36988, AT4G37080, AT4G37100, AT4G37110, AT4G37180, AT4G37210, AT4G37220, AT4G37240, AT4G37250, AT4G37280, AT4G37295, AT4G37380, AT4G37445, AT4G37510, AT4G37520, AT4G37530, AT4G37550,
AT4G37608, AT4G37660, AT4G37690, AT4G37700, AT4G37860, AT4G37900, AT4G37950, AT4G38050, AT4G38070, AT4G38215, AT4G38340, AT4G38350, AT4G38380, AT4G38480, AT4G38520, AT4G38780, AT4G38781, AT4G38790, AT4G38810, AT4G38825, AT4G38980, AT4G39040, AT4G39190, AT4G39200, AT4G39230,
AT4G39235, AT4G39240, AT4G39270, AT4G39360, AT4G39380, AT4G39550, AT4G39580, AT4G39600, AT4G39700, AT4G39720, AT4G39750, AT4G39753, AT4G39790, AT4G39810, AT4G39840, AT4G39860, AT4G39930, AT4G39970, AT4G40040, AT4G40045, AT4G40080, AT5G01020, AT5G01030, AT5G01050, AT5G01090,
AT5G01140, AT5G01170, AT5G01200, AT5G01250, AT5G01365, AT5G01380, AT5G01430, AT5G01440, AT5G01445, AT5G01480, AT5G01542, AT5G01610, AT5G01660, AT5G01720, AT5G01732, AT5G01780, AT5G01860, AT5G01910, AT5G02000, AT5G02050, AT5G02060, AT5G02330, AT5G02435, AT5G02440, AT5G02540,
AT5G02550, AT5G02570, AT5G02580, AT5G02590, AT5G02700, AT5G02710, AT5G02730, AT5G02760, AT5G02890, AT5G02910, AT5G02930, AT5G02940, AT5G02950, AT5G02960, AT5G02970, AT5G03110, AT5G03130, AT5G03220, AT5G03230, AT5G03250, AT5G03310, AT5G03330, AT5G03350, AT5G03360, AT5G03380,
AT5G03390, AT5G03440, AT5G03460, AT5G03560, AT5G03580, AT5G03590, AT5G03640, AT5G03668, AT5G03750, AT5G03795, AT5G03820, AT5G03830, AT5G03870, AT5G03905, AT5G03970, AT5G03980, AT5G03990, AT5G04080, AT5G04120, AT5G04160, AT5G04170, AT5G04267, AT5G04310, AT5G04350, AT5G04380,
AT5G04460, AT5G04500, AT5G04550, AT5G04710, AT5G04730, AT5G04780, AT5G04885, AT5G04980, AT5G05010, AT5G05020, AT5G05040, AT5G05050, AT5G05140, AT5G05300, AT5G05310, AT5G05365, AT5G05420, AT5G05530, AT5G05657, AT5G05790, AT5G05820, AT5G05830, AT5G05840, AT5G05985, AT5G06020,
AT5G06043, AT5G06120, AT5G06125, AT5G06330, AT5G06370, AT5G06380, AT5G06470, AT5G06480, AT5G06570, AT5G06610, AT5G06630, AT5G06670, AT5G06685, AT5G07020, AT5G07040, AT5G07152, AT5G07260, AT5G07310, AT5G07322, AT5G07330, AT5G07360, AT5G07410, AT5G07580, AT5G07710, AT5G07740,
AT5G07790, AT5G07810, AT5G07940, AT5G07980, AT5G08090, AT5G08180, AT5G08350, AT5G08480, AT5G08520, AT5G08600, AT5G08650, AT5G08660, AT5G08670, AT5G08680, AT5G09340, AT5G09345, AT5G09370, AT5G09445, AT5G09460, AT5G09461, AT5G09462, AT5G09463, AT5G09720, AT5G09800, AT5G09960,
AT5G09976, AT5G10020, AT5G10040, AT5G10060, AT5G10130, AT5G10190, AT5G10235, AT5G10278, AT5G10290, AT5G10350, AT5G10460, AT5G10570, AT5G10580, AT5G10620, AT5G10625, AT5G10650, AT5G10660, AT5G10700, AT5G10750, AT5G10760, AT5G10820, AT5G10830, AT5G10890, AT5G10970, AT5G10980,
AT5G10990, AT5G11020, AT5G11070, AT5G11130, AT5G11140, AT5G11330, AT5G11360, AT5G11370, AT5G11410, AT5G11470, AT5G11475, AT5G11500, AT5G11570, AT5G11580, AT5G11660, AT5G11770, AT5G11780, AT5G11910, AT5G11960, AT5G11970, AT5G11990, AT5G12000, AT5G12190, AT5G12280, AT5G12310,
AT5G12320, AT5G12323, AT5G12360, AT5G12420, AT5G12460, AT5G12470, AT5G12880, AT5G12890, AT5G12900, AT5G13090, AT5G13210, AT5G13370, AT5G13410, AT5G13760, AT5G13770, AT5G13880, AT5G13970, AT5G13980, AT5G14020, AT5G14030, AT5G14210, AT5G14330, AT5G14370, AT5G14390, AT5G14430,
AT5G14440, AT5G14450, AT5G14480, AT5G14495, AT5G14500, AT5G14770, AT5G14850, AT5G14860, AT5G14920, AT5G14940, AT5G14970, AT5G15030, AT5G15254, AT5G15265, AT5G15360, AT5G15560, AT5G15640, AT5G15660, AT5G15670, AT5G15790, AT5G15845, AT5G15940, AT5G15948, AT5G15950, AT5G16030,
AT5G16090, AT5G16120, AT5G16230, AT5G16285, AT5G16286, AT5G16410, AT5G16420, AT5G16430, AT5G16450, AT5G16567, AT5G16610, AT5G16680, AT5G16700, AT5G16720, AT5G16810, AT5G16870, AT5G16880, AT5G17070, AT5G17073, AT5G17080, AT5G17140, AT5G17190, AT5G17270, AT5G17280, AT5G17470,
AT5G17570, AT5G17630, AT5G17730, AT5G17750, AT5G17760, AT5G17840, AT5G17847, AT5G17850, AT5G17960, AT5G17980, AT5G18037, AT5G18040, AT5G18065, AT5G18130, AT5G18160, AT5G18230, AT5G18245, AT5G18260, AT5G18310, AT5G18400, AT5G18403, AT5G18404, AT5G18420, AT5G18460, AT5G18500,
AT5G18600, AT5G18650, AT5G18720, AT5G18750, AT5G18840, AT5G18980, AT5G18990, AT5G19060, AT5G19120, AT5G19130, AT5G19172, AT5G19340, AT5G19420, AT5G19430, AT5G19473, AT5G19510, AT5G19700, AT5G19710, AT5G19720, AT5G19730, AT5G19830, AT5G19870, AT5G19875, AT5G19900, AT5G19950,
AT5G19960, AT5G20045, AT5G20090, AT5G20120, AT5G20180, AT5G20220, AT5G20440, AT5G20500, AT5G20580, AT5G20600, AT5G20610, AT5G20700, AT5G20740, AT5G20810, AT5G20840, AT5G20860, AT5G20885, AT5G20940, AT5G21030, AT5G21090, AT5G21900, AT5G21910, AT5G21970, AT5G22090, AT5G22210,
AT5G22310, AT5G22340, AT5G22430, AT5G22490, AT5G22530, AT5G22550, AT5G22555, AT5G22600, AT5G22780, AT5G22791, AT5G22810, AT5G22820, AT5G22850, AT5G22990, AT5G23027, AT5G23170, AT5G23240, AT5G23350, AT5G23360, AT5G23370, AT5G23390, AT5G23400, AT5G23405, AT5G23430, AT5G23480,
AT5G23490, AT5G23680, AT5G23690, AT5G23760, AT5G23830, AT5G23890, AT5G23970, AT5G24000, AT5G24010, AT5G24155, AT5G24180, AT5G24190, AT5G24210, AT5G24220, AT5G24230, AT5G24316, AT5G24355, AT5G24370, AT5G24390, AT5G24460, AT5G24570, AT5G24580, AT5G24600, AT5G24620, AT5G24710,
AT5G24760, AT5G25020, AT5G25030, AT5G25040, AT5G25050, AT5G25100, AT5G25102, AT5G25240, AT5G25280, AT5G25360, AT5G25410, AT5G25470, AT5G25475, AT5G25590, AT5G25770, AT5G25840, AT5G25960, AT5G26050, AT5G26080, AT5G26090, AT5G26100, AT5G26160, AT5G26190, AT5G26200, AT5G26250,
AT5G26280, AT5G26300, AT5G26330, AT5G26620, AT5G26630, AT5G26680, AT5G26710, AT5G26730, AT5G26740, AT5G26770, AT5G26800, AT5G26848, AT5G27140, AT5G27220, AT5G27690, AT5G27820, AT5G27830, AT5G27850, AT5G28000, AT5G28010, AT5G28040, AT5G28052, AT5G28160, AT5G28237, AT5G28300,
AT5G28400, AT5G28520, AT5G28690, AT5G29613, AT5G33330, AT5G33370, AT5G34930, AT5G35050, AT5G35160, AT5G35180, AT5G35200, AT5G35430, AT5G35470, AT5G35475, AT5G35525, AT5G35526, AT5G35580, AT5G35605, AT5G35610, AT5G35660, AT5G35698, AT5G35735, AT5G35940, AT5G35945, AT5G35950,
AT5G35960, AT5G35970, AT5G36001, AT5G36190, AT5G36200, AT5G36260, AT5G36925, AT5G36930, AT5G37160, AT5G37250, AT5G37310, AT5G37474, AT5G37478, AT5G37530, AT5G37560, AT5G37730, AT5G37750, AT5G37790, AT5G37840, AT5G37860, AT5G37900, AT5G37980, AT5G38000, AT5G38010, AT5G38070,
AT5G38155, AT5G38160, AT5G38170, AT5G38210, AT5G38212, AT5G38240, AT5G38270, AT5G38310, AT5G38314, AT5G38320, AT5G38510, AT5G38520, AT5G38570, AT5G38650, AT5G38690, AT5G38760, AT5G38790, AT5G38895, AT5G38960, AT5G39230, AT5G39250, AT5G39330, AT5G39380, AT5G39410, AT5G39471,
AT5G39480, AT5G39490, AT5G39645, AT5G39770, AT5G39785, AT5G39850, AT5G39870, AT5G39880, AT5G40050, AT5G40060, AT5G40150, AT5G40155, AT5G40270, AT5G40340, AT5G40348, AT5G40400, AT5G40470, AT5G40490, AT5G40540, AT5G40600, AT5G40620, AT5G40640, AT5G40700, AT5G40710, AT5G40720,
AT5G40855, AT5G40860, AT5G40910, AT5G40960, AT5G40970, AT5G40980, AT5G41050, AT5G41060, AT5G41100, AT5G41110, AT5G41180, AT5G41250, AT5G41290, AT5G41310, AT5G41350, AT5G41380, AT5G41450, AT5G41460, AT5G41470, AT5G41500, AT5G41550, AT5G41580, AT5G41605, AT5G41612, AT5G41620,
AT5G41685, AT5G41720, AT5G41730, AT5G41740, AT5G41750, AT5G41760, AT5G41761, AT5G41810, AT5G41920, AT5G42053, AT5G42146, AT5G42200, AT5G42232, AT5G42235, AT5G42250, AT5G42310, AT5G42350, AT5G42360, AT5G42370, AT5G42405, AT5G42430, AT5G42500, AT5G42504, AT5G42570, AT5G42640,
AT5G42655, AT5G42660, AT5G42720, AT5G42765, AT5G42770, AT5G42840, AT5G42860, AT5G42895, AT5G42905, AT5G42910, AT5G42940, AT5G43000, AT5G43180, AT5G43190, AT5G43200, AT5G43210, AT5G43230, AT5G43240, AT5G43390, AT5G43535, AT5G43540, AT5G43570, AT5G43680, AT5G43695, AT5G43745,
AT5G43755, AT5G43790, AT5G43910, AT5G43960, AT5G44005, AT5G44060, AT5G44080, AT5G44150, AT5G44230, AT5G44260, AT5G44265, AT5G44306, AT5G44350, AT5G44410, AT5G44530, AT5G44550, AT5G44565, AT5G44578, AT5G44582, AT5G44720, AT5G44730, AT5G44770, AT5G44894, AT5G44910, AT5G44960,
AT5G44973, AT5G45000, AT5G45120, AT5G45190, AT5G45200, AT5G45310, AT5G45320, AT5G45428, AT5G45430, AT5G45540, AT5G45580, AT5G45720, AT5G45740, AT5G45745, AT5G45780, AT5G45910, AT5G45920, AT5G45973, AT5G46010, AT5G46070, AT5G46080, AT5G46170, AT5G46190, AT5G46300, AT5G46420

Family: C2C2dof
Product: Dof-type zinc finger DNA-binding family protein
GEO sample: GSM1925181
